NUDCD2
Homo sapiens, miEAA, NPInter mature

microRNAs (104):
- hsa-miR-100-5p
- hsa-miR-101-3p
- hsa-miR-103a-2-5p
- hsa-miR-105-3p
- hsa-miR-106a-3p
- hsa-miR-107
- hsa-miR-1183
- hsa-miR-1184
- hsa-miR-1257
- hsa-miR-125a-3p
- hsa-miR-125b-5p
- hsa-miR-1286
- hsa-miR-129-2-3p
- hsa-miR-1299
- hsa-miR-1301-3p
- hsa-miR-130a-3p
- hsa-miR-130b-3p
- hsa-miR-132-3p
- hsa-miR-135b-3p
- hsa-miR-140-3p
- hsa-miR-15a-3p
- hsa-miR-15b-3p
- hsa-miR-16-1-3p
- hsa-miR-183-3p
- hsa-miR-186-3p
- hsa-miR-188-3p
- hsa-miR-195-3p
- hsa-miR-19a-3p
- hsa-miR-19b-1-5p
- hsa-miR-19b-2-5p
- hsa-miR-202-3p
- hsa-miR-2053
- hsa-miR-2054
- hsa-miR-2116-3p
- hsa-miR-218-2-3p
- hsa-miR-22-3p
- hsa-miR-223-3p
- hsa-miR-26b-3p
- hsa-miR-27a-3p
- hsa-miR-27b-3p
- hsa-miR-29a-3p
- hsa-miR-29b-2-5p
- hsa-miR-29c-3p
- hsa-miR-301a-3p
- hsa-miR-301b-3p
- hsa-miR-302d-3p
- hsa-miR-3128
- hsa-miR-3140-3p
- hsa-miR-3146
- hsa-miR-3148
- hsa-miR-3149
- hsa-miR-3163
- hsa-miR-324-3p
- hsa-miR-337-3p
- hsa-miR-338-3p
- hsa-miR-33a-3p
- hsa-miR-34a-3p
- hsa-miR-370-3p
- hsa-miR-376a-3p
- hsa-miR-376b-3p
- hsa-miR-376c-3p
- hsa-miR-379-3p
- hsa-miR-380-3p
- hsa-miR-384
- hsa-miR-409-3p
- hsa-miR-411-3p
- hsa-miR-424-3p
- hsa-miR-4273
- hsa-miR-4295
- hsa-miR-4303
- hsa-miR-4307
- hsa-miR-4310
- hsa-miR-4319
- hsa-miR-448
- hsa-miR-450b-3p
- hsa-miR-452-3p
- hsa-miR-454-3p
- hsa-miR-497-3p
- hsa-miR-507
- hsa-miR-522-3p
- hsa-miR-532-3p
- hsa-miR-545-3p
- hsa-miR-548a-3p
- hsa-miR-548b-3p
- hsa-miR-548c-3p
- hsa-miR-548e-3p
- hsa-miR-548f-3p
- hsa-miR-548n
- hsa-miR-548p
- hsa-miR-557
- hsa-miR-567
- hsa-miR-568
- hsa-miR-584-5p
- hsa-miR-589-3p
- hsa-miR-590-3p
- hsa-miR-628-3p
- hsa-miR-643
- hsa-miR-653-5p
- hsa-miR-6893-3p
- hsa-miR-744-3p
- hsa-miR-760
- hsa-miR-891b
- hsa-miR-9-3p
- hsa-miR-944
